Antisocial/borderline personality disorder
Homo sapiens, Enrichr library PheWeb 2019

Set type: genes mapped to variants associated with a trait
Resource: http://pheweb.sph.umich.edu/

Genes (12):
- ADAMTS2 (ADAM metallopeptidase with thrombospondin type 1 motif 2)
- ARHGAP42 (Rho GTPase activating protein 42)
- BRSK2 (BR serine/threonine kinase 2)
- CUX1 (cut like homeobox 1)
- IFNA5 (interferon alpha 5)
- INHBA (inhibin subunit beta A)
- KDM6A (lysine demethylase 6A)
- NRXN1 (neurexin 1)
- PROK2 (prokineticin 2)
- RASEF (RAS and EF-hand domain containing)
- RPL38 (ribosomal protein L38)
- SUGCT (succinyl-CoA:glutarate-CoA transferase)
